Naegeli-Franceschetti-Jadassohn syndrome
Rattus norvegicus, Rat Genome Database disease ontology annotations

A ectodermal dysplasia characterized by reticulate hyperpigmentation that made fade with age, palmoplantar keratoderma, absence of dermatoglyphics, abnormal sweat function and dental anomalies that has material basis in heterozygous mutation in the KRT14 gene on chromosome 17q21.2.

Identifier: DOID:0111528
Synonyms: Naegeli syndrome; NFJS; NFJ syndrome
Parent terms: is a autosomal dominant disease; is a hypohidrosis; is a ectodermal dysplasia; is a palmoplantar keratosis
Evidence codes: ISO sequence orthology

Genes annotated directly (1):
- Krt14 (keratin 14): ISO from OMIM; ISO from CTD PMID:16960809; ISO from ClinVar PMID:25741868
